positive regulation of G protein-coupled receptor signaling pathway
Rattus norvegicus, Gene Ontology annotations

Any process that activates or increases the frequency, rate or extent of G protein-coupled receptor signaling pathway activity.

Identifier: GO:0045745
Synonyms: positive regulation of G protein coupled receptor protein signaling pathway; positive regulation of G protein coupled receptor protein signalling pathway; positive regulation of G-protein coupled receptor protein signaling pathway; positive regulation of G-protein coupled receptor protein signalling pathway; positive regulation of G-protein-coupled receptor protein signaling pathway; positive regulation of G-protein-coupled receptor protein signalling pathway
Parent terms: is a regulation of G protein-coupled receptor signaling pathway; is a positive regulation of signal transduction
Regulates: positively regulates G protein-coupled receptor signaling pathway
Child terms with annotated genes: positive regulation of dopamine receptor signaling pathway (5); positive regulation of adenosine receptor signaling pathway (4); positive regulation of chemokine-mediated signaling pathway (3); positive regulation of adenylate cyclase-activating adrenergic receptor signaling pathway (4); positive regulation of adenylate cyclase-activating G protein-coupled receptor signaling pathway (8); positive regulation of angiotensin-activated signaling pathway (1); positive regulation of phospholipase C-activating G protein-coupled receptor signaling pathway (7); positive regulation of opioid receptor signaling pathway (2)
Aspect: biological process
Evidence codes: IBA biological aspect of ancestor; IDA direct assay; IEA electronic annotation; IMP mutant phenotype; ISO sequence orthology; ISS sequence or structural similarity

Genes annotated directly (17):
- Adora1 (adenosine A1 receptor): involved in, IMP PMID:19574994
- C3 (complement C3): involved in, ISS; ISO
- Drd2 (dopamine receptor D2): involved in, IMP PMID:18809670
- Ece1 (endothelin converting enzyme 1): involved in, IMP PMID:15733912
- Fgf8 (fibroblast growth factor 8): acts upstream of or within, ISO
- Gas2l2 (growth arrest-specific 2 like 2): involved in, IDA PMID:23994616; IEA; ISO
- Gper1 (G protein-coupled estrogen receptor 1): involved in, ISS; ISO
- Klk5 (kallikrein related-peptidase 5): involved in, IEA; ISO
- Klk6 (kallikrein related-peptidase 6): involved in, IEA; ISO
- Myh9 (myosin, heavy chain 9): involved in, IMP PMID:20068007
- Nos1 (nitric oxide synthase 1): involved in, IEA
- Pde6g (phosphodiesterase 6G): acts upstream of or within, ISO | involved in, IBA; IEA
- Pde6h (phosphodiesterase 6H): acts upstream of or within, ISO | involved in, IBA; IEA
- Ptgdr2 (prostaglandin D2 receptor 2): acts upstream of or within, ISO
- Rln3 (relaxin 3): involved in, IBA; IEA; ISO
- Slc39a14 (solute carrier family 39 member 14): involved in, IEA; ISO
- Tmod2 (tropomodulin 2): acts upstream of or within, ISO

Genes annotated directly: involved in, ISO (5):
Pde5a App Ccl5 Phb1 Klk14

Further genes annotated to more specific terms (30):
Acp3, Adam17, Adrb1, Arrb2, Cav2, Chga, Cntn2, Crhr2, Drd3, Edn1, F2, Gpr27, Grp, Gsk3a, Hif1a, Itgb3, Lrrk2, Mir1, Mir1a-1, Mrap, Mrap2, Necab2, Nrxn1, Pomc, Prkca,
Prkd1, Prmt5, Rgs2, Trem2, Vps35
